Organism: Rattus norvegicus
Source: Gene Ontology annotations
Aspect: biological process
Evidence codes: IEA electronic annotation; ISO sequence orthology; ISS sequence or structural similarity

Genes annotated directly (3):
- Htr2c (5-hydroxytryptamine receptor 2C): involved in, ISO
- Htr2b (5-hydroxytryptamine receptor 2B): involved in, ISS; ISO
- Htr2a (5-hydroxytryptamine receptor 2A): involved in, IEA; ISO

GO term: positive regulation of phosphatidylinositol biosynthetic process
Any process that increases the frequency, rate or extent of the chemical reactions and pathways resulting in the formation of phosphatidylinositol.
Identifier: GO:0010513
Parent terms: is a regulation of phosphatidylinositol biosynthetic process; is a positive regulation of phospholipid biosynthetic process
Regulates: positively regulates phosphatidylinositol biosynthetic process
